Organism: Mus musculus
Source: miEAA, GO Annotations indirect mature

microRNAs (18):
mmu-miR-1198-5p mmu-miR-30e-5p mmu-miR-466d-5p mmu-miR-466p-5p mmu-miR-466i-5p mmu-miR-466l-5p mmu-miR-466a-5p mmu-let-7b-5p mmu-miR-223-3p mmu-miR-466e-5p mmu-miR-17-5p mmu-miR-15a-5p mmu-miR-466k mmu-miR-183-5p mmu-miR-155-5p mmu-miR-1187 mmu-miR-19a-3p mmu-miR-511-3p

microRNA set: negative regulation of non-canonical Wnt signaling pathway (GO:2000051)
